Organism: Homo sapiens
Source: miEAA, miRPathDB GO Biological process mature

microRNAs (4):
- hsa-miR-484
- hsa-miR-331-3p
- hsa-miR-203a-3p
- hsa-miR-130b-3p

microRNA set: regulation of autophagosome maturation
